GO term: neuron differentiation
Species: Sus scrofa
Database: Gene Ontology annotations
Description: The process in which a relatively unspecialized cell acquires specialized features of a neuron.
Identifier: GO:0030182
Parent terms: is a cell differentiation; part of generation of neurons
Child terms with annotated genes: noradrenergic neuron differentiation (7); central nervous system neuron differentiation (67); hair cell differentiation (18); mechanoreceptor differentiation (22); photoreceptor cell differentiation (16); neuron fate commitment (17); neuron development (411); peripheral nervous system neuron differentiation (3); neuroendocrine cell differentiation (6); dopaminergic neuron differentiation (15); GABAergic neuron differentiation (4); glutamatergic neuron differentiation (3)
Aspect: biological process
Further genes annotated only to more specific terms: 437
Evidence codes: IBA biological aspect of ancestor; IEA electronic annotation; ISS sequence or structural similarity

Genes annotated directly (4):
- MEF2C (myocyte enhancer factor 2C): involved in, ISS
- ITM2C (integral membrane protein 2C): involved in, ISS
- NRBP2 (nuclear receptor binding protein 2): involved in, IBA; IEA
- SOX11 (SRY-box transcription factor 11): involved in, IBA; IEA

Genes annotated directly: involved in, IBA (73):
ACSL4 ASCL2 CASP3 DTNB EGFR EMX1 EMX2 EN1 EN2 ERBB2 ERBB3 ERBB4 F1SG25 HDAC6 HES5 ID1 ID2 ID3 ID4 INSM1 INSM2 IRX1 IRX2 IRX3 IRX4
IRX5 IRX6 K7GS84 LHX3 LHX4 LHX5 LHX8 LHX9 LMX1A LMX1B LOC100127131 LOC100158003 MET NNAT NOTO NR2E3 OTP RTN2 RTN4 RUNX3 SOX1 SOX12 SOX14 SOX21 SOX3
SOX4 TUBA1A TUBA1B TUBA4A VAX1 VAX2 WNT1 WNT10A WNT10B WNT11 WNT16 WNT2 WNT2B WNT3 WNT3A WNT5A WNT5B WNT6 WNT7A WNT8A WNT8B WNT9A WNT9B

Genes annotated directly: involved in, IEA (28):
- ADNP (activity dependent neuroprotector homeobox)
- ARX (aristaless related homeobox)
- ASCL1 (achaete-scute family bHLH transcription factor 1)
- ATP2B2 (ATPase plasma membrane Ca2+ transporting 2)
- BAIAP2 (BAR/IMD domain containing adaptor protein 2)
- CEND1 (cell cycle exit and neuronal differentiation 1)
- CTNNB1 (catenin beta 1)
- DLL4 (delta like canonical Notch ligand 4)
- DPYSL5 (dihydropyrimidinase like 5)
- FUT9 (fucosyltransferase 9)
- GDNF (glial cell derived neurotrophic factor)
- HIPK1 (homeodomain interacting protein kinase 1)
- HIPK2 (homeodomain interacting protein kinase 2)
- LDB1 (LIM domain binding 1)
- LRRK2 (leucine rich repeat kinase 2)
- MECP2 (methyl-CpG binding protein 2)
- MYO7A (myosin VIIA)
- NAP1L2 (nucleosome assembly protein 1 like 2)
- NOVA2 (NOVA alternative splicing regulator 2)
- NTRK2 (neurotrophic receptor tyrosine kinase 2)
- OLIG2 (oligodendrocyte transcription factor 2)
- PCSK9 (proprotein convertase subtilisin/kexin type 9)
- PRDM12 (PR/SET domain 12)
- RNF112 (ring finger protein 112)
- SHH (sonic hedgehog signaling molecule)
- SMARCA1 (SWI/SNF related, matrix associated, actin dependent regulator of chromatin, subfamily a, member 1)
- USH2A (usherin)
- YES1 (YES proto-oncogene 1, Src family tyrosine kinase)
